MDN1 (midasin AAA ATPase 1)
Homo sapiens, ChIP-Atlas target genes

Method: ChIP-seq peaks within 1 kb of the transcription start site, averaged over public experiments; at most 1,000 genes are listed

Genes ranked by mean peak score (34):
MTRNR2L8, MTRNR2L2, RGPD2, RGPD1, MTRNR2L10, EEF1A1, C19orf53, HIPK1, MTRNR2L6, SLX1B, SLX1A, BOLA2B, BOLA2, MXI1, BOLA2-SMG1P6, IER5L, PGBD4, EMC7, ADAR, USP17L2, CCDC187, USP17L8, SLC24A4, SH3RF3, UBC,
PDE10A, MTNR1A, CNPY1, ASGR2, CYP4F11, EGR2, CAMK2B, SLC6A2, IL7
